Organism: Rattus norvegicus
Source: Gene Ontology annotations
Aspect: biological process
Evidence codes: IEA electronic annotation; ISO sequence orthology

Genes annotated directly (6):
- Apoa2 (apolipoprotein A2): involved in, ISO
- Nr1h4 (nuclear receptor subfamily 1, group H, member 4): acts upstream of or within, ISO
- Apoc3 (apolipoprotein C3): involved in, ISO
- Angptl3 (angiopoietin-like 3): involved in, IEA; ISO
- Apoa1 (apolipoprotein A1): involved in, ISO
- Angptl4 (angiopoietin-like 4): involved in, IEA; ISO

GO term: negative regulation of very-low-density lipoprotein particle remodeling
Any process that decreases the rate, frequency or extent of very-low-density lipoprotein particle remodeling. Very-low-density lipoprotein particle remodeling is the acquisition, loss or modification of a protein or lipid within a very-low-density lipoprotein particle, including the hydrolysis of triglyceride by hepatic lipase or lipoprotein lipase and the subsequent loss of free fatty acid.
Identifier: GO:0010903
Synonyms: negative regulation of very-low-density lipoprotein particle remodelling; negative regulation of VLDL remodeling; negative regulation of VLDL remodelling
Parent terms: is a regulation of very-low-density lipoprotein particle remodeling; is a negative regulation of cellular component organization; is a negative regulation of multicellular organismal process
Regulates: negatively regulates very-low-density lipoprotein particle remodeling
